Structure: epithelium of ventral prostate bud
Species: Mus musculus
Database: Alliance of Genome Resources curated wild-type expression
Identifier: EMAPA:36150
Parent terms: part of ventral prostate bud
Aspect: anatomical structure

Genes expressed here (5):
- Bmp2 (bone morphogenetic protein 2): (TS25, RNA in situ) PMID:21905163
- Wnt10b (WNT family member 10B): (TS25, RNA in situ) PMID:21905163
- Ar (androgen receptor): (TS25, immunohistochemistry) PMID:11735006
- Cdh1 (cadherin 1): (TS25, immunohistochemistry) PMID:25968320
- Nkx3-1 (NK3 homeobox 1): (TS27, RNA in situ) PMID:10215624; (TS25, RNA in situ) PMID:10215624
